GO0035197 sirna binding
Mus musculus, miEAA, miRWalk GO mature

microRNAs (10):
mmu-miR-30e-5p, mmu-miR-132-3p, mmu-miR-7b-5p, mmu-miR-362-5p, mmu-miR-324-3p, mmu-miR-340-5p, mmu-mir-132, mmu-miR-136-5p, mmu-miR-149-5p, mmu-miR-223-3p
